Organism: Arabidopsis thaliana
Source: AGRIS AtRegNet

Confirmed direct targets, activated, PMID 23825216 (1):
- HAK5 (high affinity K+ transporter 5)

Confirmed direct targets, activated, PMID 25265867 (1):
- VND7 (vascular related NAC-domain protein 7)

Transcription factor: JLO (AT4G00220)
